# AMMONIUM CHLORIDE

Organism: Homo sapiens
Source: DSigDB
Evidence: text mining of abstracts

Genes named with it (1):
- BCL2 (BCL2 apoptosis regulator): PMID 22341312, 23910634, 22978358, 22002093, 21806981, 20686495
